Organism: Rattus norvegicus
Source: miEAA, GO Annotations indirect mature

microRNAs (38):
rno-miR-676, rno-miR-15b-5p, rno-miR-29a-3p, rno-miR-221-3p, rno-miR-19b-3p, rno-miR-338-3p, rno-miR-34a-5p, rno-miR-93-5p, rno-miR-16-5p, rno-miR-98-5p, rno-miR-30e-5p, rno-miR-30a-5p, rno-miR-125a-5p, rno-miR-210-5p, rno-miR-664-3p, rno-miR-30c-5p, rno-miR-181a-5p, rno-miR-203a-3p, rno-miR-34a-3p, rno-miR-145-5p, rno-miR-7a-5p, rno-miR-1-3p, rno-miR-132-3p, rno-miR-101a-3p, rno-miR-290,
rno-miR-212-3p, rno-miR-150-5p, rno-miR-378a-5p, rno-miR-7b, rno-miR-29b-3p, rno-miR-30b-5p, rno-miR-21-5p, rno-miR-433-3p, rno-miR-378a-3p, rno-miR-222-3p, rno-miR-206-3p, rno-miR-133a-3p, rno-miR-106b-5p

microRNA set: apoptotic process (GO:0006915)
